AGGUAGU
Mus musculus, miEAA, miRBase Seed family mature

microRNAs (2):
mmu-miR-196a-5p mmu-miR-196b-5p
